Phenotype: tergopleural muscle cell
Species: Drosophila melanogaster
Database: FlyBase phenotype annotations (phenotypic class, or the anatomical structure affected)
Description: Any muscle cell (FBbt:00005074) that is part of some tergopleural muscle (FBbt:00058907).
Identifier: FBbt:00003386
Synonyms: m.an. cell; m.anonymous cell; muscle cell of 3rd & 4th basalar muscle; muscle cell of basalar muscle 52; muscle cell of direct flight muscle 52; pa6 cell
Parent terms: is a indirect flight muscle cell; is a muscle cell of flight control muscle; part of tergopleural muscle

Genes whose perturbation gives this phenotype (2):
- ap (apterous): ap<4> PMID:11076753; ap<rK568> PMID:11076753
- Wnt2 (Wnt oncogene analog 2): Wnt2<O> PMID:11884040
